Perilla frutescens: curated Gene Ontology annotations
Source: UniProt-GOA
Evidence codes: IDA direct assay; TAS traceable author statement

anthocyanin-containing compound biosynthetic process (biological process, GO:0009718)
- PF3R4 (Anthocyanidin 3-O-glucoside 5-O-glucosyltransferase 1): involved in, IDA PMID:10066805

geraniol biosynthetic process (biological process, GO:1903448)
- Q308N0 (Geraniol synthase, chloroplastic): involved in, IDA PMID:17187833
- Tps-5073G30 (Geraniol synthase Tps-5073G30, chloroplastic): involved in, IDA PMID:20447664

monoterpenoid biosynthetic process (biological process, GO:0016099)
- Tps-5042L13 (Linalool synthase Tps-5042L13, chloroplastic): involved in, IDA PMID:20447664
- Q308N0: involved in, IDA PMID:17187833
- Tps-5073G30: involved in, IDA PMID:20447664
- Tps-5073L4 (Linalool synthase Tps-5073L4, chloroplastic): involved in, IDA PMID:20447664

pigmentation (biological process, GO:0043473)
- PF3R4: involved in, TAS PMID:10066805

hexosyltransferase activity (molecular function, GO:0016758)
- PF3R4: enables, IDA PMID:10066805
